Organism: Homo sapiens
Source: Enrichr library Rare Diseases AutoRIF ARCHS4 Predictions
Set type: genes associated with a disease
Resource: https://amp.pharm.mssm.edu/geneshot/

Genes (200):
CNOT12, TMEM63B, COL6A2, HTRA1, FSTL1, CIC, MGAT1, LOXL2, SLC39A13, CD151, GRINA, NUCB1, MAPKAPK2, INPPL1, MGAT4B, CKAP4, POFUT2, TRAM2, MPRIP, MYO1E, PDGFRB, COL5A1, SLC39A7, GPR107, SEPTIN9,
LRP10, COL16A1, FOSL2, ITGA3, METRNL, EPAS1, GANAB, FLII, TNIP1, ERF, SELENON, ZSWIM8, ARHGEF10L, FKBP10, ZC3H7B, OSMR, RRBP1, ACTN4, PALM2AKAP2, GNAI2, KIRREL1, RAPGEF1, TBC1D2B, IL13RA1, TBC1D9B,
ANO6, HDLBP, ITGB1, EHD2, PARVA, MINK1, LAMC1, TMEM127, CRIM1, ECE1, NIBAN2, CHPF2, SMTN, MXRA8, CYFIP1, EFEMP2, CAPN2, BMP1, LAMB1, ZDHHC5, C1R, CTSZ, SHC1, TFE3, TRIM8,
NFE2L1, WDR1, NCOR2, CTSB, FNDC3B, FLNA, TNS3, SLC12A4, ARHGAP31, FURIN, COL6A1, SPHK1, IGF2R, SNX9, EVC, PXDN, CAVIN1, ATP2B4, MRC2, ABL1, TGFBR2, ABCC1, ARHGEF17, SQSTM1, COL4A2,
MYH9, GRN, SPSB1, MICALL1, PLXND1, FN1, COL18A1, ACTN1, KANK2, CDC42BPB, PLEKHM2, GAS6, ADGRA2, NOTCH2, DAPK3, SUPT6H, TSPAN4, MAN2B1, MMP14, EMILIN1, HEG1, SH3PXD2A, LAMB2, GAA, INF2,
TGFBI, CD81, TPM4, TAOK2, RAB11FIP5, SERPINH1, SBNO2, TTYH3, GALNT2, LRP1, MOGS, ATP13A3, SRC, SURF4, PLXNA1, SLC16A3, TGOLN2, MYO1B, FBN1, NAGLU, ITGB5, EXT1, CHMP4B, TBC1D2, MVP,
SNX33, LASP1, SPTBN1, PNPLA6, ANKRD52, ARHGEF11, PHRF1, TIMP2, ARHGEF2, AKT1, SKI, ENG, OLFML2B, GNS, LTBP2, FAM20C, SH3PXD2B, MYO9B, SLC38A10, NDST1, SDF4, PPP1R12C, TPCN1, LAMP1, ISY1-RAB43,
SIRPA, GPC1, TMBIM1, PVR, H6PD, KIF13A, SEC61A1, MYOF, PPARD, PLEC, ATRN, PLXNB2, ADAM9, UPF1, C1S, LMNA, PXDC1, WDR81, MYO1C, PIEZO1, AHNAK, PLOD1, NID1, TLN1, KHNYN

Gene set: Acroosteolysis with osteoporosis and changes in skull and mandible
